Organism: Homo sapiens
Source: SignatureDB (Staudt laboratory)

Genes (35):
- AREG
- BTG1
- C11orf96
- CDKN2B
- CITED4
- CLC
- CSF2
- CSF3
- DEPDC7
- DUSP2
- EGR3
- FOXF1
- GFPT2
- GNG2
- GRAP
- GSTA4
- IL12A
- IL36G
- IL23A
- IFNL1
- KISS1R
- LAMC1
- LIF
- MIR503HG
- MMP10
- MMRN2
- OSR2
- OXTR
- PERP
- RGS16
- RHCG
- TDH
- TFPI2
- TPBG
- TSLP

Gene list: DC TLR4 TLR8 SYNERGY
